FOXF2 (forkhead box F2)
Homo sapiens, ChEA3 tissue library, heart

Content: genes co-expressed with the factor in samples of this tissue

Co-expressed genes (300):
FBLN7, PRKD1, CYP2F2P, STAC, SLC29A3, KRT18, EPHB2, TP53I11, GLI2, SLBP, SGPL1, BMPER, DLG5, MINAR1, SRC, PCK2, CLIP3, XPOT, CSNK2A2, SLC35B4, ADAMTS12, RFWD3, PSTPIP2, NRP2, PIP5K1A,
RP4-740C4.5, PPP1R10, DIAPH3, ASIC1, LYPD6B, PSAT1, SLC37A3, MPZL1, DCLRE1B, ETV5, ENC1, CHAMP1, ZFHX2, NKX3-1, MARS1, CEP164, PABPC1L, SLFNL1, ZNF804A, VWA5B2, TULP3, AJUBA, SH3BP4, LSM12P1, MYH10,
CBLN2, E2F3, LANCL2, FRMD6, NHS, URB2, NEO1, SMARCD1, CNN2, CTPS1, B4GALT4, PHGDH, JADE3, LYPD6, FOLR1, SKA1, TPM4, ALG8, LTB4R, CENPS, ZBTB39, NEMP1, CACNG4, BRPF3, BRAP,
ESYT1, IARS1, RP11-8H2.1, OTX1, ZFP69B, RHOA, FAM167A, SALL1, SV2A, DRC2, ERRFI1, CREB3L2, PABPC1, HLCS, LRRTM1, NUP50, SLC1A5, RP11-155G14.5, ITLN2, DYNLL1, CARS1, PSTK, CCDC77, GAL3ST4, SHBG,
SLC7A5, GBA1LP, BACE1, DCDC2B, HASPIN, NKX2-3, RP11-690I21.1, ARL4C, UGT3A2, ZNF473, ISL1, GPR19, SLC16A9, SYT10, TMEM88, WDR53, CRIPTOP7, ADM2, RAB3B, CEP72, GTF2IP23, PRIM1, YTHDF1, SLC7A1, MTHFD2,
GARS1, IDH1, ABL1, VSTM5, FAM234B, POM121C, GANAB, YARS1, PPFIBP2, CDK4, POLR3C, CYB5D1, TPST1, H2AZ1, CIT, HMGXB4, CHST11, TOR1A, ESPL1, ERLIN1, SENP1, CHD1L, EML4, TET3, HACD3,
SHMT2, CCDC74B, RPS6P25, GAREM2, FAM89A, ZNF425, FSHR, PIANP, RPS11P5, PIGCP1, ZSWIM6, RAB39B, FOXO3B, ATP6V0A2, SLC31A1, SAP130, DDIAS, TNFRSF21, CBX1, CCKBR, CEMIP2, CHEK1, PRRX2, ABHD17C, TIMELESS,
SACK1H, DDX47, TBP, DCTN5, PIERCE1, LAMA1, SPRING1, TRIM71, MED1, PTBP1, PCNPP1, PSMC3IP, DDX20, AMOTL2, PRDM1, RAN, ABCB11, NIPA2, ODC1, RPL6, DDX55, MTHFD1L, TCF7L2, OTUB2, NRXN3,
TAC3, STIL, PRPS1P2, VWCE, XPO6, MASTL, SPIN3, MYO1B, ACAT2, CDC6, RPN2, SPDL1, DZIP1, SCAF4, RNF4, ANKRD61, EZH2, RRM2, PLPP6, LRRC4, RNF41, CYFIP1, QSOX2, S100A11, AHCYL1,
NR6A1, AIRIM, AADAT, DHFRP1, B4GALT1, ENO1P2, RP11-501C14.7, RAD51AP1, RIBC1, APEX1, SLC38A2, TMBIM6, ACTN4, SESN2, MINPP1, MREG, MATN3, RP5-864K19.6, SMAD3, BRD8, ZNF93, FBXO5, S100A10, BMP4, ERGIC3,
AREL1, MRM2, RIOK1, ZSCAN22, TTLL4, CNN3, BTF3L4, NIP7, LDLRAD3, ETV7, SPRED2, JAG1, PAQR8, ELAC1, POLE, ZSCAN25, PROM1, ELAPOR2, ABCA4, POM121, TPI1P2, STOX1, TPGS2, TCTN3, KIF4A,
AMER3, THPO, PTPN14, NCAPH, CSE1L, ARF3, OCRL, CGN, DUSP12, UTP14A, GPR50, RUBCNL, HAPLN3, LRRN1, RPL29P19, TRAF3, RPS3AP34, CYP2T1P, GLB1L, PJVK, BAZ1B, SLC10A4, ELF4, NID2, IGLV5-52
